# 19286929-SuppTable2p

Organism: Homo sapiens
Source: Harmonizome dataset GeneSigDB Published Gene Signatures
Set type: PubMedID
Association: gene-PubMedID associations by PubMedID of publication reporting gene signature
Measurement: association by data aggregation

Genes (53):
ABI2, ABLIM3, ACTR6, ADD1, AMPH, ARHGEF17, CFL2, CLIP3, CTTNBP2, DIAPH1, DIAPH3, DMD, EPB41L5, FGD6, FMN2, FRMD4B, GABARAPL2, GPHN, HOOK1, IFT54, INA, KLHL1, KLHL20, KRIT1, LASP1,
LIMA1, MID1IP1, MTSS1, MYO10, MYO1B, MYO1D, MYO1E, MYO1F, MYO6, MYO9A, PDLIM3, PPP1R9A, PTK2B, PTPN4, RPL31, SCIN, SHROOM3, SMARCB1, SPTBN1, STRADB, SVIL, TLN1, TMOD2, TMOD4, TMSB10,
TMSB4X, TYK2, WASL

Study: PMID:19286929
Link: http://genesigdb.org/genesigdb/signaturedetail.jsp?signatureId=19286929-SuppTable2p
